Transcription factor: Mef2 (Myocyte enhancer factor 2)
Species: Drosophila melanogaster
Database: TFLink, small-scale evidence

Targets (13):
- Act57B (Actin 57B): electrophoretic mobility shift assay,inferred by curator [ORegAnno,REDfly]; PMID 20965965, 26578589, 11744367
- betaTub60D (beta-Tubulin at 60D): electrophoretic mobility shift assay [REDfly]; PMID 20965965, 9676198
- Dro (Drosocin): genetic interference [REDfly]; PMID 20965965, 24075010
- fz2 (frizzled 2): experimental interaction detection [REDfly]; PMID 20965965, 16339902
- lbe (ladybird early): genetic interference [REDfly]; PMID 20965965, 20463031; genetic interference [REDfly]; PMID 20965965, 20463031
- Mef2 (Myocyte enhancer factor 2): DNase I footprinting,electrophoretic mobility shift assay,inferred by curator [ORegAnno,REDfly]; PMID 15013812, 20965965, 26578589
- meso18E (meso18E): experimental interaction detection [REDfly]; PMID 20965965, 16339902
- Mtk (Metchnikowin): electrophoretic mobility shift assay [REDfly]; PMID 20965965, 24075010
- sing (singles bar): electrophoretic mobility shift assay [REDfly]; PMID 20965965, 25797154
- Tg (Transglutaminase): electrophoretic mobility shift assay [REDfly]; PMID 20965965, 18627097
- Tm2 (Tropomyosin 2): electrophoretic mobility shift assay [REDfly]; PMID 20965965, 8643453
- TpnC41C (Troponin C at 41C): electrophoretic mobility shift assay [REDfly]; PMID 20965965, 26641463
- wupA (wings up A): electrophoretic mobility shift assay [REDfly]; PMID 20965965, 25747460
